# 18028764-Table2

Organism: Homo sapiens
Source: Harmonizome dataset GeneSigDB Published Gene Signatures
Set type: PubMedID
Association: gene-PubMedID associations by PubMedID of publication reporting gene signature
Measurement: association by data aggregation

Genes (38):
TNKS2, RAI14, EPB41L3, WDR33, EFNB2, PDE3B, METTL4, PRR29, PLA2G4A, CARD14, MYH4, FDCSP, ST6GALNAC2, HPRT1, RBMS3, PCSK5, PLXDC2, C6orf141, PRDX4, CR2, L3MBTL4, NPTX2, TSPAN7, PTGS2, UNC13D,
TIMM21, IL7, VGLL1, H19, RTN1, ICAM2, TNFRSF11A, GPC4, MECOM, EPHA4, SSBP2, CFTR, SNAP29

Study: PMID:18028764
Link: http://genesigdb.org/genesigdb/signaturedetail.jsp?signatureId=18028764-Table2
